# regulation of signal transduction

Organism: Gallus gallus
Source: Gene Ontology annotations
Aspect: biological process
Further genes annotated only to more specific terms: 1550
Evidence codes: IBA biological aspect of ancestor; IEA electronic annotation; ISS sequence or structural similarity

Any process that modulates the frequency, rate or extent of signal transduction.

Genes annotated directly (2):
- NCLN (nicalin): involved in, IEA; IBA
- PTPN1 (protein tyrosine phosphatase non-receptor type 1): involved in, IEA; ISS

Genes annotated directly: involved in, IEA (49):
- SALL1 (spalt like transcription factor 1)
- CNKSR3 (CNKSR family member 3)
- CNKSR2 (connector enhancer of kinase suppressor of Ras 2)
- SPRY3 (sprouty RTK signaling antagonist 3)
- CRK (CRK proto-oncogene, adaptor protein)
- SPRY2 (sprouty RTK signaling antagonist 2)
- BMP7 (bone morphogenetic protein 7)
- SALL3 (spalt like transcription factor 3)
- SALL4 (spalt like transcription factor 4)
- RGS22 (regulator of G-protein signaling 22)
- FAF1 (Fas associated factor 1)
- GPC4 (glypican 4)
- SPRED2 (sprouty related EVH1 domain containing 2)
- PPP1R2 (protein phosphatase 1 regulatory inhibitor subunit 2)
- IGBP1 (immunoglobulin (CD79A) binding protein 1)
- LCMT1 (leucine carboxyl methyltransferase 1)
- GPC5 (glypican 5)
- GPC2 (glypican 2)
- GPC3 (glypican 3)
- SPRY4 (sprouty RTK signaling antagonist 4)
- PINK1 (PTEN induced putative kinase 1)
- ITGB1BP1 (integrin subunit beta 1 binding protein 1)
- SPRED1 (sprouty related EVH1 domain containing 1)
- CDK13 (cyclin dependent kinase 13)
- PHIP (pleckstrin homology domain interacting protein)
- LRRK1 (leucine rich repeat kinase 1)
- SCUBE3 (signal peptide, CUB domain and EGF like domain containing 3)
- ERBB4 (erb-b2 receptor tyrosine kinase 4)
- LRRK2 (leucine rich repeat kinase 2)
- WWOX (WW domain containing oxidoreductase)
- MFHAS1 (malignant fibrous histiocytoma amplified sequence 1)
- GPC1 (glypican 1)
- PTEN (phosphatase and tensin homolog)
- SPRY1 (sprouty RTK signaling antagonist 1)
- CCNK (cyclin K)
- HTT (huntingtin)
- NLK (nemo like kinase)
- TAX1BP3 (Tax1 binding protein 3)
- FAIM (Fas apoptotic inhibitory molecule)
- HIC1 (HIC ZBTB transcriptional repressor 1)
- USP34 (ubiquitin specific peptidase 34)
- MGLL (monoglyceride lipase)
- HIC2 (hypermethylated in cancer 2)
- LRGUK (leucine rich repeats and guanylate kinase domain containing)
- GPC6 (glypican 6)
- UGCG (UDP-glucose ceramide glucosyltransferase)
- HIF1AN (hypoxia inducible factor 1 alpha subunit inhibitor)
- ERBB2 (erb-b2 receptor tyrosine kinase 2)
- TRAF1 (TNF receptor associated factor 1)

Genes annotated directly: involved in, IBA (36):
PPP6R3 LOC430443 KDM8 PPP6R2 STK32B STRN DTNBP1 LOC769726 JMJD7 GRK6 GUCA1B VSNL1 NCS1 GUCA1C DBNDD1 NCOA5 STK32C HPCA A0A8V0ZS28 NCALD TYW5 KCNIP3 VEPH1 AFAP1 KCNIP2
GUCA1A KAZALD1 GRK7 KCNIP4 IGFBP7 EFCAB1 HPCAL1 GRK5 HPCAL4 HSPBAP1 RCVRN

Identifier: GO:0009966
Parent terms: is a regulation of cell communication; is a regulation of signaling; is a regulation of response to stimulus
Regulates: regulates signal transduction
Child terms with annotated genes: regulation of cytokine-mediated signaling pathway (62); signal complex assembly (2); regulation of G protein-coupled receptor signaling pathway (78); regulation of smoothened signaling pathway (38); regulation of Toll signaling pathway (3); regulation of Notch signaling pathway (50); regulation of abscisic acid-activated signaling pathway (1); positive regulation of signal transduction (788); negative regulation of signal transduction (706); regulation of platelet-derived growth factor receptor signaling pathway (10); adaptation of signaling pathway (8); regulation of Wnt signaling pathway (194); regulation of vascular endothelial growth factor receptor signaling pathway (16); regulation of lipopolysaccharide-mediated signaling pathway (14); regulation of fibroblast growth factor receptor signaling pathway (18); regulation of insulin-like growth factor receptor signaling pathway (10); regulation of insulin receptor signaling pathway (33); regulation of antigen receptor-mediated signaling pathway (30); regulation of neurotrophin TRK receptor signaling pathway (5); regulation of Fc receptor mediated stimulatory signaling pathway (4); regulation of growth hormone receptor signaling pathway (2); regulation of pattern recognition receptor signaling pathway (107); regulation of transmembrane receptor protein serine/threonine kinase signaling pathway (120); modulation of excitatory postsynaptic potential (7); regulation of glutamate receptor signaling pathway (5); regulation of vascular endothelial growth factor signaling pathway (16); regulation of ERBB signaling pathway (42); regulation of ephrin receptor signaling pathway (1); regulation of Fas signaling pathway (2); regulation of sphingolipid mediated signaling pathway (1); regulation of hepatocyte growth factor receptor signaling pathway (4); regulation of intracellular signal transduction (1055); regulation of glucose mediated signaling pathway (2); regulation of neuronal signal transduction (1); regulation of receptor signaling pathway via STAT (42); regulation of CD40 signaling pathway (2); regulation of integrin-mediated signaling pathway (9); regulation of apoptotic signaling pathway (146); regulation of semaphorin-plexin signaling pathway (2)
